Organism: Homo sapiens
Source: miEAA, miRWalk GO mature

microRNAs (13):
- hsa-let-7b-5p
- hsa-miR-1-3p
- hsa-miR-122-5p
- hsa-miR-124-3p
- hsa-miR-149-5p
- hsa-miR-16-5p
- hsa-miR-197-3p
- hsa-miR-30a-5p
- hsa-miR-320a-3p
- hsa-miR-335-5p
- hsa-miR-375-3p
- hsa-miR-423-3p
- hsa-miR-98-5p

microRNA set: GO0042562 hormone binding
